Organism: Homo sapiens
Source: Gene Ontology annotations
Aspect: molecular function
Evidence codes: IDA direct assay; IEA electronic annotation

Genes annotated directly (2):
- MTPAP (mitochondrial poly(A) polymerase): enables, IDA PMID:21292163
- HSP90AA1 (heat shock protein 90 alpha family class A member 1): enables, IEA

GO term: UTP binding
Binding to UTP, uridine 5'-triphosphate.
Identifier: GO:0002134
Parent terms: is a pyrimidine ribonucleotide binding; is a anion binding
